Organism: Homo sapiens
Source: miEAA, GO Annotations indirect mature

microRNAs (406):
hsa-miR-6890-3p, hsa-miR-4531, hsa-miR-8059, hsa-miR-548ag, hsa-miR-3661, hsa-miR-551b-5p, hsa-miR-6828-5p, hsa-miR-4436a, hsa-miR-4700-3p, hsa-miR-24-1-5p, hsa-miR-194-3p, hsa-miR-4701-5p, hsa-miR-634, hsa-miR-7106-5p, hsa-miR-148b-3p, hsa-miR-1295b-3p, hsa-miR-4515, hsa-miR-142-5p, hsa-miR-3155b, hsa-miR-6129, hsa-miR-4722-5p, hsa-miR-383-3p, hsa-miR-3148, hsa-miR-708-5p, hsa-miR-5197-5p,
hsa-miR-542-3p, hsa-miR-130a-3p, hsa-miR-4756-3p, hsa-miR-6870-5p, hsa-miR-3689a-3p, hsa-miR-6755-5p, hsa-miR-3689d, hsa-miR-671-5p, hsa-miR-658, hsa-miR-5195-5p, hsa-miR-3611, hsa-miR-4749-5p, hsa-miR-5700, hsa-miR-132-3p, hsa-miR-152-3p, hsa-miR-1260b, hsa-miR-6079, hsa-miR-185-3p, hsa-miR-493-3p, hsa-miR-6130, hsa-miR-761, hsa-miR-15a-5p, hsa-miR-4719, hsa-miR-625-5p, hsa-miR-4488,
hsa-miR-6731-5p, hsa-miR-9500, hsa-miR-6778-3p, hsa-miR-3118, hsa-miR-4267, hsa-miR-33b-5p, hsa-miR-199b-5p, hsa-miR-23a-3p, hsa-miR-455-3p, hsa-miR-4260, hsa-miR-1237-5p, hsa-miR-6767-3p, hsa-miR-548as-3p, hsa-miR-650, hsa-miR-6729-5p, hsa-miR-1288-3p, hsa-miR-607, hsa-miR-1273h-5p, hsa-miR-7977, hsa-miR-16-5p, hsa-miR-5584-5p, hsa-miR-6165, hsa-miR-3664-3p, hsa-miR-1321, hsa-miR-199a-5p,
hsa-miR-4450, hsa-miR-423-5p, hsa-miR-4704-3p, hsa-miR-2355-3p, hsa-miR-3136-3p, hsa-miR-3202, hsa-miR-4697-5p, hsa-miR-181d-5p, hsa-miR-3671, hsa-miR-548at-5p, hsa-miR-612, hsa-miR-4704-5p, hsa-miR-3180, hsa-miR-219b-5p, hsa-miR-1264, hsa-miR-1249-5p, hsa-miR-6883-5p, hsa-miR-4478, hsa-miR-548c-3p, hsa-miR-27a-3p, hsa-miR-4516, hsa-miR-193a-3p, hsa-miR-5704, hsa-miR-3180-3p, hsa-miR-15a-3p,
hsa-miR-185-5p, hsa-miR-6787-5p, hsa-miR-767-5p, hsa-miR-30a-5p, hsa-miR-18a-3p, hsa-miR-7847-3p, hsa-miR-1228-5p, hsa-miR-6515-5p, hsa-miR-6133, hsa-miR-4668-5p, hsa-miR-3912-5p, hsa-miR-1285-3p, hsa-miR-6734-5p, hsa-miR-3179, hsa-miR-6872-3p, hsa-miR-7-5p, hsa-miR-4538, hsa-miR-1236-5p, hsa-miR-19b-3p, hsa-miR-101-3p, hsa-miR-148a-3p, hsa-miR-219a-1-3p, hsa-miR-574-5p, hsa-miR-335-5p, hsa-miR-627-3p,
hsa-miR-4757-5p, hsa-miR-126-3p, hsa-miR-1825, hsa-let-7e-5p, hsa-miR-6507-5p, hsa-miR-4264, hsa-miR-571, hsa-miR-193b-3p, hsa-miR-604, hsa-miR-27b-5p, hsa-miR-1292-5p, hsa-miR-151a-3p, hsa-miR-6891-5p, hsa-miR-4285, hsa-miR-340-5p, hsa-miR-6754-5p, hsa-miR-4649-5p, hsa-miR-4779, hsa-miR-5189-5p, hsa-miR-5008-5p, hsa-let-7b-5p, hsa-miR-6875-5p, hsa-miR-29b-2-5p, hsa-miR-143-5p, hsa-miR-4286,
hsa-miR-26b-5p, hsa-miR-6777-5p, hsa-miR-484, hsa-miR-532-3p, hsa-miR-4441, hsa-miR-548s, hsa-miR-3155a, hsa-miR-1539, hsa-miR-214-3p, hsa-miR-5703, hsa-miR-338-3p, hsa-miR-195-5p, hsa-miR-6823-5p, hsa-miR-18a-5p, hsa-miR-3133, hsa-miR-7151-5p, hsa-miR-3941, hsa-miR-4789-3p, hsa-miR-6889-5p, hsa-miR-130b-3p, hsa-miR-1224-3p, hsa-miR-22-3p, hsa-miR-4711-5p, hsa-miR-588, hsa-miR-3180-5p,
hsa-miR-6781-5p, hsa-miR-4755-3p, hsa-miR-4650-5p, hsa-miR-1255a, hsa-miR-4259, hsa-miR-3937, hsa-miR-1269a, hsa-miR-3145-3p, hsa-miR-6882-3p, hsa-miR-24-2-5p, hsa-miR-454-3p, hsa-miR-301b-3p, hsa-miR-122-5p, hsa-miR-586, hsa-miR-5196-5p, hsa-miR-6816-5p, hsa-miR-4789-5p, hsa-miR-6873-5p, hsa-miR-4756-5p, hsa-miR-6860, hsa-miR-4646-3p, hsa-miR-6758-5p, hsa-miR-6876-5p, hsa-miR-6854-5p, hsa-miR-320a-3p,
hsa-miR-212-3p, hsa-miR-4476, hsa-miR-6786-3p, hsa-miR-4765, hsa-miR-570-5p, hsa-miR-6721-5p, hsa-miR-6791-3p, hsa-miR-4642, hsa-miR-8052, hsa-miR-132-5p, hsa-miR-1226-3p, hsa-miR-647, hsa-miR-6825-5p, hsa-miR-3196, hsa-miR-181a-5p, hsa-miR-513a-5p, hsa-miR-4510, hsa-miR-4306, hsa-miR-4731-3p, hsa-miR-485-5p, hsa-miR-8485, hsa-miR-4725-3p, hsa-miR-513b-3p, hsa-miR-3135a, hsa-miR-4434,
hsa-miR-4740-5p, hsa-miR-3192-5p, hsa-miR-381-5p, hsa-miR-6857-3p, hsa-miR-15b-5p, hsa-miR-3911, hsa-miR-6836-3p, hsa-miR-922, hsa-miR-6728-5p, hsa-miR-504-3p, hsa-miR-30e-5p, hsa-miR-873-5p, hsa-miR-140-3p, hsa-miR-6793-3p, hsa-miR-92b-5p, hsa-miR-4745-5p, hsa-miR-4302, hsa-miR-4717-5p, hsa-miR-548ai, hsa-miR-6857-5p, hsa-miR-6773-5p, hsa-miR-6884-5p, hsa-miR-7155-3p, hsa-miR-6877-5p, hsa-miR-4530,
hsa-miR-7111-5p, hsa-miR-598-3p, hsa-miR-6829-5p, hsa-miR-184, hsa-miR-3944-5p, hsa-miR-296-5p, hsa-miR-599, hsa-miR-3187-3p, hsa-miR-6878-3p, hsa-miR-6813-5p, hsa-miR-3065-3p, hsa-miR-6724-5p, hsa-miR-7160-5p, hsa-miR-3666, hsa-miR-375-3p, hsa-miR-6779-5p, hsa-miR-96-5p, hsa-miR-4739, hsa-miR-6512-3p, hsa-miR-6780a-5p, hsa-miR-6856-5p, hsa-miR-7851-3p, hsa-miR-6760-5p, hsa-miR-491-5p, hsa-miR-4435,
hsa-miR-603, hsa-miR-1226-5p, hsa-miR-3681-3p, hsa-miR-6846-3p, hsa-miR-28-5p, hsa-miR-8081, hsa-miR-5197-3p, hsa-miR-3187-5p, hsa-miR-4429, hsa-miR-301a-3p, hsa-miR-30b-3p, hsa-miR-6720-5p, hsa-miR-1260a, hsa-miR-4443, hsa-miR-6085, hsa-miR-181b-5p, hsa-miR-1296-3p, hsa-miR-4270, hsa-miR-30d-5p, hsa-miR-4691-3p, hsa-miR-7853-5p, hsa-miR-216a-3p, hsa-miR-3619-5p, hsa-miR-4801, hsa-miR-449b-3p,
hsa-miR-6785-5p, hsa-miR-27b-3p, hsa-miR-320c, hsa-miR-19a-3p, hsa-miR-4796-3p, hsa-miR-6851-5p, hsa-miR-1908-5p, hsa-miR-7854-3p, hsa-miR-3199, hsa-miR-4471, hsa-miR-4716-3p, hsa-miR-500a-5p, hsa-miR-3934-3p, hsa-miR-105-5p, hsa-miR-663a, hsa-miR-4706, hsa-miR-128-3p, hsa-miR-3173-3p, hsa-miR-320d, hsa-miR-4697-3p, hsa-miR-5693, hsa-miR-4644, hsa-miR-3161, hsa-miR-296-3p, hsa-miR-6506-5p,
hsa-miR-3154, hsa-miR-4481, hsa-miR-6829-3p, hsa-miR-3689b-3p, hsa-miR-5698, hsa-miR-1245b-3p, hsa-miR-6853-5p, hsa-miR-665, hsa-miR-6821-5p, hsa-miR-4690-5p, hsa-miR-6509-3p, hsa-miR-769-5p, hsa-miR-4699-3p, hsa-miR-4453, hsa-miR-1269b, hsa-miR-6797-5p, hsa-miR-4271, hsa-miR-4433a-5p, hsa-miR-4663, hsa-miR-26a-5p, hsa-miR-205-3p, hsa-miR-181a-2-3p, hsa-miR-33a-5p, hsa-miR-4723-5p, hsa-miR-3139,
hsa-miR-4728-5p, hsa-miR-5186, hsa-miR-149-3p, hsa-miR-6127, hsa-miR-1227-5p, hsa-miR-6780b-5p, hsa-miR-6794-5p, hsa-miR-362-3p, hsa-miR-4475, hsa-miR-6834-5p, hsa-miR-6744-3p, hsa-miR-765, hsa-miR-1295a, hsa-miR-134-5p, hsa-miR-320b, hsa-miR-6762-3p, hsa-miR-329-3p, hsa-miR-3147, hsa-miR-203b-3p, hsa-miR-5000-3p, hsa-miR-6499-3p, hsa-miR-4474-3p, hsa-miR-1255b-5p, hsa-miR-3126-5p, hsa-miR-7160-3p,
hsa-miR-5187-5p, hsa-miR-181c-5p, hsa-miR-4734, hsa-miR-3929, hsa-miR-626, hsa-miR-3689c, hsa-miR-4682, hsa-miR-548ba, hsa-miR-7515, hsa-miR-223-3p, hsa-miR-30b-5p, hsa-miR-3189-3p, hsa-miR-4781-5p, hsa-miR-3612, hsa-miR-6757-5p, hsa-miR-4499, hsa-miR-631, hsa-miR-4295, hsa-miR-619-5p, hsa-miR-5590-3p, hsa-miR-4797-5p, hsa-miR-7151-3p, hsa-miR-4747-5p, hsa-miR-186-5p, hsa-miR-943,
hsa-miR-30c-5p, hsa-miR-9-3p, hsa-miR-6820-5p, hsa-miR-124-3p, hsa-miR-8085, hsa-miR-6799-5p

microRNA set: alanine transport (GO:0032328)
